phospholipase C-activating serotonin receptor signaling pathway
Drosophila melanogaster, Gene Ontology annotations

A phospholipase C-activating receptor G protein-coupled receptor signaling pathway initiated by serotonin binding to its receptor on the surface of a target cell, and ending with the regulation of a downstream cellular process, e.g. transcription.

Identifier: GO:0007208
Parent terms: is a phospholipase C-activating G protein-coupled receptor signaling pathway; is a G protein-coupled serotonin receptor signaling pathway
Aspect: biological process
Evidence codes: IDA direct assay; IEA electronic annotation; TAS traceable author statement

Genes annotated directly (2):
- 5-HT1A (5-hydroxytryptamine (serotonin) receptor 1A): involved in, TAS PMID:11282322; IDA PMID:1310937; IEA
- 5-HT1B (5-hydroxytryptamine (serotonin) receptor 1B): involved in, TAS PMID:11282322; IDA PMID:1310937; IEA
